GO term: phosphoribosylaminoimidazolesuccinocarboxamide synthase activity
Species: Xenopus tropicalis
Database: Gene Ontology annotations
Description: Catalysis of the reaction: 5-amino-1-(5-phospho-D-ribosyl)imidazole-4-carboxylate + L-aspartate + ATP = (2S)-2-[5-amino-1-(5-phospho-beta-D-ribosyl)imidazole-4-carboxamido]succinate + ADP + 2 H+ + phosphate.
Identifier: GO:0004639
Parent terms: is a acid-amino acid ligase activity
Aspect: molecular function
Evidence codes: IBA biological aspect of ancestor; IEA electronic annotation

Genes annotated directly (1):
- paics (phosphoribosylaminoimidazole carboxylase and phosphoribosylaminoimidazolesuccinocarboxamide synthase): enables, IEA; IBA
